Organism: Homo sapiens
Source: Harmonizome dataset GO Biological Process Annotations 2025
Set type: biological process
Association: gene-biological process associations from curated gene annotations
Measurement: association by literature curation

Genes (17):
MELTF, F12, ENO1, ANXA2, S100A10, PLAT, SERPINE2, CTSZ, SERPINE1, PLAUR, CLEC3B, PLAU, HPN, SERPINF2, PLGRKT, RUNX1, THBS1

Gene list: regulation of plasminogen activation
Any process that modulates the rate, frequency or extent of plasminogen activation. Plasminogen activation is the process in which plasminogen is processed to plasmin. (Gene Ontology, GO_0010755)
Link: http://amigo.geneontology.org/amigo/term/GO:0010755
